Gene set: hyperinsulinaemia
Species: Homo sapiens
Database: Harmonizome dataset GeneRIF Biological Term Annotations
Set type: biological term
Association: gene-biological term associations from literature-supported statements describing functions of genes
Measurement: association by literature curation

Genes (11):
- ADIPOR1 (adiponectin receptor 1)
- ADIPOR2 (adiponectin receptor 2)
- CCL2 (C-C motif chemokine ligand 2)
- CD36 (CD36 molecule (CD36 blood group))
- ICAM1 (intercellular adhesion molecule 1)
- IDE (insulin degrading enzyme)
- INS (insulin)
- NAMPT (nicotinamide phosphoribosyltransferase)
- NR3C1 (nuclear receptor subfamily 3 group C member 1)
- PECAM1 (platelet and endothelial cell adhesion molecule 1)
- RPS6KB1 (ribosomal protein S6 kinase B1)
